Organism: Mus musculus
Source: Gene Ontology annotations
Aspect: biological process
Evidence codes: IBA biological aspect of ancestor; IEA electronic annotation; IMP mutant phenotype; ISO sequence orthology; ISS sequence or structural similarity

Genes annotated directly (7):
- Elovl1: involved in, ISS; IBA; IEA; ISO
- Elovl2: involved in, IBA
- Elovl3: involved in, IMP PMID:14581464; IBA; IEA; ISO
- Elovl4: involved in, IBA
- Elovl5: involved in, ISS; IBA; IEA; ISO
- Elovl6: involved in, IBA; ISO; IEA
- Elovl7: involved in, IBA; IEA

GO term: fatty acid elongation, monounsaturated fatty acid
Elongation of a fatty acid chain into which one C-C double bond has been introduced.
Identifier: GO:0034625
Parent terms: is a fatty acid elongation, unsaturated fatty acid
